Organism: Homo sapiens
Source: GenCC gene-disease validity submissions

Genes (12):
- RASAL1 (RAS protein activator like 1): limited (autosomal dominant, Ambry Genetics)
- ROS1 (ROS proto-oncogene 1, receptor tyrosine kinase): limited (autosomal dominant, Ambry Genetics)
- PMS2 (PMS1 homolog 2, mismatch repair system component): limited (autosomal dominant, Ambry Genetics)
- MSH6 (mutS homolog 6): limited (autosomal dominant, Ambry Genetics)
- TP53 (tumor protein p53): definitive (autosomal dominant, Ambry Genetics)
- RECQL5 (RecQ like helicase 5): limited (autosomal dominant, Ambry Genetics)
- MAP3K1 (mitogen-activated protein kinase kinase kinase 1): moderate (autosomal dominant, G2P) PMID:37592023
- NTHL1 (nth like DNA glycosylase 1): limited (autosomal recessive, Ambry Genetics)
- LZTR1 (leucine zipper like post translational regulator 1): moderate (autosomal dominant, G2P) PMID:37592023
- BARD1 (BRCA1 associated RING domain 1): definitive (autosomal dominant, G2P) PMID:33471991 PMID:37592023
- AURKA (aurora kinase A): limited (autosomal dominant, Ambry Genetics)
- ATRIP (ATR interacting protein): moderate (autosomal dominant, G2P) PMID:36977412 PMID:37592023

Shown not to apply (9):
- FANCM (FA complementation group M): disputed evidence (autosomal dominant, Ambry Genetics)
- FANCC (FA complementation group C): disputed evidence (autosomal dominant, Ambry Genetics)
- RINT1 (RAD50 interactor 1): disputed evidence (autosomal dominant, Ambry Genetics)
- XRCC2 (X-ray repair cross complementing 2): disputed evidence (autosomal dominant, Ambry Genetics)
- BLM (BLM RecQ like helicase): disputed evidence (autosomal dominant, Ambry Genetics)
- MRE11 (MRE11 double strand break repair nuclease): disputed evidence (autosomal dominant, Ambry Genetics)
- MSH2 (mutS homolog 2): disputed evidence (autosomal dominant, Ambry Genetics)
- RECQL (RecQ like helicase): disputed evidence (autosomal dominant, Ambry Genetics)
- MLH1 (mutL homolog 1): disputed evidence (autosomal dominant, Ambry Genetics)

Disease: breast cancer
Identifier: MONDO:0007254
